Gene set: OCIAML3
Species: Homo sapiens
Database: Harmonizome dataset CCLE Cell Line Gene Mutation Profiles
Description: Human acute myeloid leukemia cell line; established from the peripheral blood of a 57-year-old man with acute myeloid leukemia. (BRENDA Tissue and Enzyme Source Ontology, BTO_0004620)
Set type: cell line
Association: gene-cell line associations by mutation of gene in cell line
Measurement: gene mutation by hybrid capture sequencing

Genes (64):
MAP2K1 PIP4K2A ARID1A CACNB2 NRAS MAP3K2 ALPK2 STK25 BRD2 CLTCL1 MTCL1 ERCC4 RPGRIP1 AAK1 NCAM1 RECQL4 MAPKAPK3 PDE4DIP TAOK2 FN1 MAP3K1 MAPKBP1 GUCY2C GRIA3 CRTC1
TET1 BCR NPM1 STK31 ADAM17 NR1H2 RASGRF1 ADGRG4 FGFR3 NPR1 KLK7 ADAM28 ADAM29 PPP3R1 EIF4E KAT6B ITPR2 PRCC TEC PRKDC MAML3 TTN CAMK2A ILK RANBP17
FLI1 AKAP12 VEGFC EPHA6 RPS6KL1 SKP2 XPC FANCD2 WNK3 PAX3 SEPTIN9 MAP3K14 ASTN1 CEP43
